Organism: Homo sapiens
Source: Enrichr library Rare Diseases AutoRIF Gene Lists
Set type: genes associated with a disease
Resource: https://amp.pharm.mssm.edu/geneshot/

Genes (57):
- ADA (adenosine deaminase)
- ALK (ALK receptor tyrosine kinase)
- BAX (BCL2 associated X, apoptosis regulator)
- BCL2 (BCL2 apoptosis regulator)
- BCR (BCR activator of RhoGEF and GTPase)
- CCL3 (C-C motif chemokine ligand 3)
- CCL4 (C-C motif chemokine ligand 4)
- CCL5 (C-C motif chemokine ligand 5)
- CCR4 (C-C motif chemokine receptor 4)
- CCR5 (C-C motif chemokine receptor 5)
- CD163 (CD163 molecule)
- CD2 (CD2 molecule)
- CD207 (CD207 molecule)
- CD33 (CD33 molecule)
- CD34 (CD34 molecule)
- CD4 (CD4 molecule)
- CD5 (CD5 molecule)
- CD68 (CD68 molecule)
- CD7 (CD7 molecule)
- CDKN2A (cyclin dependent kinase inhibitor 2A)
- CXCL10 (C-X-C motif chemokine ligand 10)
- CXCL11 (C-X-C motif chemokine ligand 11)
- CXCL13 (C-X-C motif chemokine ligand 13)
- CXCL3 (C-X-C motif chemokine ligand 3)
- CXCL9 (C-X-C motif chemokine ligand 9)
- CXCR3 (C-X-C motif chemokine receptor 3)
- DICER1 (dicer 1, ribonuclease III)
- DROSHA (drosha ribonuclease III)
- EFS (embryonal Fyn-associated substrate)
- FH (fumarate hydratase)
- FOXP3 (forkhead box P3)
- GEM (GTP binding protein overexpressed in skeletal muscle)
- GZMB (granzyme B)
- ICOS (inducible T cell costimulator)
- IDO1 (indoleamine 2,3-dioxygenase 1)
- IFNG (interferon gamma)
- KY (kyphoscoliosis peptidase)
- LEP (leptin)
- MARCO (macrophage receptor with collagenous structure)
- MIP (major intrinsic protein of lens fiber)
- MKI67 (marker of proliferation Ki-67)
- MTOR (mechanistic target of rapamycin kinase)
- MUM1
- MX1 (MX dynamin like GTPase 1)
- MYC (MYC proto-oncogene, bHLH transcription factor)
- NAV3 (neuron navigator 3)
- NODAL (nodal growth differentiation factor)
- PDLIM7 (PDZ and LIM domain 7)
- PLAT (plasminogen activator, tissue type)
- RAN (RAN, member RAS oncogene family)
- SCT (secretin)
- SRI (sorcin)
- STH (saitohin)
- TIA1 (TIA1 cytotoxic granule associated RNA binding protein)
- TIAL1 (TIA1 cytotoxic granule associated RNA binding protein like 1)
- TNF (tumor necrosis factor)
- ZAP70 (zeta chain of T cell receptor associated protein kinase 70)

Gene set: Subcutaneous panniculitis-like T-cell lymphoma
